Organism: Homo sapiens
Source: Orphanet rare diseases and associated genes

Associated genes (13):
- KDR (kinase insert domain receptor): major susceptibility factor, PMID:34113005
- NKX2-5 (NK2 homeobox 5): candidate gene tested, PMID:29045289
- CITED2 (Cbp/p300 interacting transactivator with ED-rich tail 2): major susceptibility factor, (not yet assessed)
- FLT4 (fms related receptor tyrosine kinase 4): disease-causing germline mutation(s) (loss of function), PMID:30232381
- GJA5 (gap junction protein alpha 5): major susceptibility factor, PMID:22713807
- NKX2-6 (NK2 homeobox 6): major susceptibility factor, PMID:25195019
- ZFPM2 (zinc finger protein, FOG family member 2): major susceptibility factor, PMID:24702427 PMID:14517948
- JAG1 (jagged canonical Notch ligand 1): disease-causing germline mutation(s), PMID:21893051
- GATA4 (GATA binding protein 4): disease-causing germline mutation(s) (loss of function), PMID:24000169
- TBX1 (T-box transcription factor 1): candidate gene tested, (not yet assessed) PMID:20937753
- GATA5 (GATA binding protein 5): disease-causing germline mutation(s) (loss of function), PMID:23289003
- GATA6 (GATA binding protein 6): major susceptibility factor, (not yet assessed) PMID:20581743
- GDF1 (growth differentiation factor 1): major susceptibility factor, (not yet assessed)

Disease: Tetralogy of Fallot
Tetralogy of Fallot is a congenital cardiac malformation that consists of an interventricular communication, also known as a ventricular septal defect, obstruction of the right ventricular outflow tract, override of the ventricular septum by the aortic root, and right ventricular hypertrophy.
Identifier: ORPHA:3303
Parent terms: is a Conotruncal heart malformations
